Organism: Macaca mulatta
Source: Gene Ontology annotations
Aspect: biological process
Evidence codes: IBA biological aspect of ancestor; IEA electronic annotation; ISS sequence or structural similarity

Genes annotated directly (7):
- ADIPOQ (adiponectin, C1Q and collagen domain containing): involved in, IEA; ISS
- ARG2 (arginase 2): involved in, IEA; IBA
- BPI (bactericidal permeability increasing protein): involved in, IBA
- CHRNA7 (cholinergic receptor nicotinic alpha 7 subunit): involved in, ISS
- GAS6 (growth arrest specific 6): involved in, IEA; ISS
- LILRB1 (leukocyte immunoglobulin like receptor B1): involved in, ISS
- NFKBIL1 (NFKB inhibitor like 1): involved in, IEA; ISS

Genes annotated directly: involved in, IEA (37):
- A0A1I7Q488
- AKAP8 (A-kinase anchoring protein 8)
- ARRB2 (arrestin beta 2)
- C5AR2 (complement C5a receptor 2)
- CACTIN (cactin, spliceosome C complex subunit)
- CD33 (CD33 molecule)
- CIDEA (cell death inducing DFFA like effector a)
- CLEC4A (C-type lectin domain family 4 member A)
- CX3CL1 (C-X3-C motif chemokine ligand 1)
- DEFB114 (defensin beta 114)
- ELF4 (E74 like ETS transcription factor 4)
- FXR1 (FMR1 autosomal homolog 1)
- GHSR (growth hormone secretagogue receptor)
- GSTP1 (glutathione S-transferase pi 1)
- HAVCR2 (hepatitis A virus cellular receptor 2)
- IGF1 (insulin like growth factor 1)
- IL10 (interleukin 10)
- IL27RA (interleukin 27 receptor subunit alpha)
- IL37 (interleukin 37)
- ILRUN (inflammation and lipid regulator with UBA-like and NBR1-like domains)
- IRAK3 (interleukin 1 receptor associated kinase 3)
- LBP (lipopolysaccharide binding protein)
- NLRC3 (NLR family CARD domain containing 3)
- NR1H4 (nuclear receptor subfamily 1 group H member 4)
- ORM1 (orosomucoid 1)
- PTPN22 (protein tyrosine phosphatase non-receptor type 22)
- PTPN6 (protein tyrosine phosphatase non-receptor type 6)
- RARA (retinoic acid receptor alpha)
- SLAMF1 (signaling lymphocytic activation molecule family member 1)
- SYT11 (synaptotagmin 11)
- THBS1 (thrombospondin 1)
- TLR4 (toll like receptor 4)
- TLR6 (toll like receptor 6)
- TNFAIP3 (TNF alpha induced protein 3)
- TREM2 (triggering receptor expressed on myeloid cells 2)
- VSIR (V-set immunoregulatory receptor)
- ZC3H12A (zinc finger CCCH-type containing 12A)

GO term: negative regulation of tumor necrosis factor production
Any process that stops, prevents, or reduces the frequency, rate, or extent of tumor necrosis factor production.
Identifier: GO:0032720
Synonyms: down regulation of tumor necrosis factor production; down-regulation of tumor necrosis factor production; downregulation of tumor necrosis factor production; negative regulation TNF production; negative regulation TNF-alpha production; negative regulation tumor necrosis factor-alpha production
Parent terms: is a regulation of tumor necrosis factor production; is a negative regulation of tumor necrosis factor superfamily cytokine production
Regulates: negatively regulates tumor necrosis factor production
